GO term: cytoplasm (part 1 of 2)
Species: Sus scrofa
Database: Gene Ontology annotations
Description: The contents of a cell excluding the plasma membrane and nucleus, but including other subcellular structures.
Identifier: GO:0005737
Parent terms: is a cellular anatomical structure; part of intracellular anatomical structure
Child terms with annotated genes: cytoplasmic ubiquitin ligase complex (10); protein phosphatase type 1 complex (19); cytoplasmic exosome (RNase complex) (11); phagophore assembly site (32); polkadots (1); mitochondrion (1384); vacuole (546); endoplasmic reticulum (1443); endoplasmic reticulum-Golgi intermediate compartment (71); Golgi apparatus (1058); cytosol (2782); eukaryotic translation initiation factor 2 complex (6); eukaryotic translation initiation factor 2B complex (6); eukaryotic translation initiation factor 3 complex (14); eukaryotic translation elongation factor 1 complex (3); nascent polypeptide-associated complex (4); cytoplasmic microtubule (90); neurofilament (5); cell cortex (223); phosphorylase kinase complex (5); protein farnesyltransferase complex (2); Rab-protein geranylgeranyltransferase complex (3); phenylalanine-tRNA ligase complex (2); eukaryotic translation initiation factor 4F complex (8); sarcoplasm (52); glutamate-cysteine ligase complex (2); translation release factor complex (3); membrane coat (81); SNARE complex (37); SCAR complex (11); PAN complex (2); cytoplasmic vesicle (1495); N-terminal protein acetyltransferase complex (8); Atg12-Atg5-Atg16 complex (5); proteasome storage granule (2); methylosome (11); pICln-Sm protein complex (6); SMN-Sm protein complex (16); Scrib-APC-beta-catenin complex (2); keratohyalin granule (1); cytoplasmic ribonucleoprotein granule (170); UFD1-NPL4 complex (2); microbody (106); glycogen granule (1); RAVE complex (2); contractile muscle fiber (170); multi-eIF complex (1); tricarboxylic acid cycle heteromeric enzyme complex (11); electron transfer flavoprotein complex (2); perinuclear region of cytoplasm (434); signal recognition particle (13); Ski complex (3); germ plasm (20); phagophore (3); histone mRNA stem-loop binding complex (1); FHF complex (3); translation initiation complex (2); cytosolic translation preinitiation complex (15); homomeric SMAD protein complex (1); WASH complex (12)
Aspect: cellular component
Further genes annotated only to more specific terms: 4520
Evidence codes: EXP inferred from experiment; IBA biological aspect of ancestor; IDA direct assay; IEA electronic annotation; IMP mutant phenotype; ISS sequence or structural similarity

Genes annotated directly (65):
- ACTA1 (actin alpha 1, skeletal muscle): located in, ISS (part of mesenchymal stem cell)
- AKAP5 (A-kinase anchoring protein 5): located in, IMP (part of primary oocyte) PMID:24501172
- ANG (angiogenin): is active in, ISS; IEA
- ANKRD1 (ankyrin repeat domain 1): located in, IDA PMID:15698842; IEA
- ANXA1 (annexin A1): is active in, IBA | located in, EXP PMID:11058080; EXP PMID:15581623; IEA
- ARPP21 (cAMP regulated phosphoprotein 21): is active in, IBA | part of, IEA
- CAPN1 (calpain 1): is active in, IBA | located in, IDA PMID:15640140; IEA
- CAPNS1 (calpain small subunit 1): located in, IDA PMID:15640140; IEA
- CASP1 (caspase 1): is active in, IEA | located in, IEA; ISS
- CASP14 (caspase 14): is active in, IBA | located in, IEA | part of, IEA
- CASP3 (caspase 3): is active in, IBA; IEA | located in, IDA (part of preadipocyte) PMID:23313858; IEA; ISS
- CASQ2 (calsequestrin 2): located in, IDA PMID:15698842; IEA
- CCDC69 (coiled-coil domain containing 69): colocalizes with, IBA
- CDK4 (cyclin dependent kinase 4): is active in, IBA | located in, IDA (part of oocyte; part of cumulus granulosa cell) PMID:23827822; ISS; IEA
- DDX39A (DExD-box helicase 39A): colocalizes with, IEA
- DDX3X (DEAD-box helicase 3 X-linked): located in, IMP PMID:24380861; IEA
- DND1 (DND microRNA-mediated repression inhibitor 1): is active in, IBA | located in, IDA (part of oocyte; part of cumulus granulosa cell) PMID:22730312; IEA
- DVL1 (dishevelled segment polarity protein 1): colocalizes with, IEA | located in, IEA
- DYNLT4 (dynein light chain Tctex-type 4): is active in, IBA | located in, IEA; ISS | part of, ISS
- FOXO1 (forkhead box O1): located in, IDA (part of endothelial cell of vascular tree) PMID:24280217; ISS; IEA
- FTH1 (ferritin heavy chain 1): is active in, IBA | located in, EXP PMID:29844394; IEA
- GJA1 (gap junction protein alpha 1): located in, IDA (part of granulation tissue; part of macrophage) PMID:22470101; IDA (part of cumulus granulosa cell; part of oocyte) PMID:23827822; IEA
- GPR3 (G protein-coupled receptor 3): is active in, IBA | located in, IDA (part of oocyte) PMID:22685609
- HMGB1 (high mobility group box 1): located in, EXP PMID:35632744; IEA
- ID2 (inhibitor of DNA binding 2): colocalizes with, IEA | located in, IEA; ISS
- IRF3 (interferon regulatory factor 3): located in, EXP PMID:33486326; EXP PMID:35853521; EXP PMID:35891444; EXP PMID:36099692; 1 more
- LIPE (lipase E, hormone sensitive type): located in, ISS PMID:17026959
- MMP14 (matrix metallopeptidase 14): colocalizes with, IEA | located in, IEA
- MTUS1 (microtubule associated scaffold protein 1): colocalizes with, IBA
- MTUS2 (microtubule associated scaffold protein 2): colocalizes with, IBA
- MX1 (MX dynamin like GTPase 1): is active in, IBA | located in, EXP PMID:17203407; EXP PMID:19109387; IMP PMID:20167191; IMP PMID:24500530; 2 more
- MYO6 (myosin VI): is active in, IBA | located in, IDA PMID:12857860; IEA
- NCAPD2 (non-SMC condensin I complex subunit D2): colocalizes with, IEA | located in, IEA
- NLN (neurolysin): located in, EXP PMID:9182559; IEA
- OAS1 (2'-5'-oligoadenylate synthetase 1): colocalizes with, IEA | located in, IDA PMID:20844035; ISS; IEA
- OPALIN (oligodendrocytic myelin paranodal and inner loop protein): located in, EXP PMID:9746342; IEA
- PIK3R5 (phosphoinositide-3-kinase regulatory subunit 5): located in, IDA PMID:12507995; EXP PMID:15611065; IEA
- PRKACA (protein kinase cAMP-activated catalytic subunit alpha): located in, IMP (part of primary oocyte) PMID:22674394; EXP PMID:9521123; IEA; ISS
- PRKAR1A (protein kinase cAMP-dependent type I regulatory subunit alpha): located in, IMP (part of primary oocyte) PMID:22674394; IMP (part of primary oocyte) PMID:24501172; IEA
- PRKAR2A (protein kinase cAMP-dependent type II regulatory subunit alpha): located in, IMP (part of primary oocyte) PMID:22674394; IMP (part of primary oocyte) PMID:23426434; IMP (part of primary oocyte) PMID:24501172; IEA
- PRXL2B (peroxiredoxin like 2B): is active in, IBA | located in, IEA; ISS (part of motor neuron; part of ventral root of spinal cord; part of glial cell; part of spinal cord; part of dorsal horn of spinal cord) PMID:18006499
- PSMB4 (proteasome 20S subunit beta 4): is active in, IBA; IEA | located in, IEA; ISS
- PTGR1 (prostaglandin reductase 1): located in, IDA PMID:8394361; IEA
- QKI (QKI, KH domain containing RNA binding): located in, IEA; ISS | part of, IEA
- RNF114 (ring finger protein 114): located in, EXP PMID:31413123; IEA
- RNH1 (ribonuclease/angiogenin inhibitor 1): is active in, IDA PMID:3219361; IEA | located in, IEA
- RPGRIP1L (RPGRIP1 like): located in, IEA | part of, IEA
- RPL18 (ribosomal protein L18): located in, EXP PMID:24930395; IEA
- RPL27 (ribosomal protein L27): located in, EXP PMID:24930395; IEA
- RPL6 (ribosomal protein L6): located in, EXP PMID:24930395; IEA
- RPS21 (ribosomal protein S21): located in, EXP PMID:24930395; IEA
- RPS23 (ribosomal protein S23): located in, EXP PMID:24930395; IEA
- RPS26 (ribosomal protein S26): located in, EXP PMID:24930395; IEA
- RPS28 (ribosomal protein S28): located in, EXP PMID:24930395; IEA
- RPS29 (ribosomal protein S29): located in, EXP PMID:24930395; IEA
- RPS6 (ribosomal protein S6): located in, IDA (part of trophectodermal cell) PMID:24508636; IEA
- S100A6 (S100 calcium binding protein A6): located in, IDA PMID:25480733; IEA
- SELENOS (selenoprotein S): located in, EXP PMID:21116851; IEA
- STAT1 (signal transducer and activator of transcription 1): is active in, IBA | located in, EXP PMID:35076286; ISS; IEA
- THOP1 (thimet oligopeptidase 1): located in, EXP PMID:8168506; IEA
- TMSB4X (thymosin beta 4 X-linked): part of, IDA PMID:15466884
- TRIM26 (tripartite motif containing 26): is active in, IEA; IBA | located in, IEA; ISS
- TRIM62 (tripartite motif containing 62): is active in, IBA | located in, IEA | part of, IEA
- TRPV4 (transient receptor potential cation channel subfamily V member 4): located in, IDA (part of chondrocyte) PMID:19790068
- WDR72 (WD repeat domain 72): is active in, IBA | part of, IEA

Genes annotated directly: is active in, IBA (831):
HSPA9, A0A8W4F7C7, AREL1, FGF20, KLHL21, OAZ1, PDXP, S1PR4, MAPK13, SRSF4, CCDC40, PKIA, BASP1, MYH3, AKT1S1, A0A8W4FBW8, LRRC61, RPS6KA4, SKOR1, FGF10, MAPK8IP3, CARHSP1, KLHL28, FGF9, TUBA1A,
ARL5A, FRY, RECQL5, LRRC8A, MARCKSL1, ZFAND2B, AKAP12, IRAK2, TRIML1, DNM1, KLHL4, DUSP23, NMRK1, PPP1R16B, PKIG, BTG2, CYP2J93, CDK3, A0A8W4FKI6, NPPB, HDDC2, I3LP88, A0A8W4FM29, KIF7, VCL,
CSNK1D, LOC100739840, ESPL1, HSPA14, PLEKHN1, ANXA8, CALML5, TLN1, A0A287BQ46, PSMD14, PARP15, GNAT1, GRTP1, A0A287AI89, RCAN3, GNA15, A0A287AYE9, MOB3B, TESK2, LRCH4, TUBA8, SUCO, ETNK1, HERC4, ANXA10,
MAPK11, SCAF8, KIF15, KLHL30, CAPN5, RTP3, NAALAD2, ATG4B, ZAR1L, F1SPF1, TRMT9B, STOX2, ANXA9, SARDH, ABTB1, KIF21A, CAMK2G, PKLR, CNR1, HNRNPM, DCAF5, CYP2B6B, ARAP3, IQANK1, RPS6KA6,
FLACC1, PATJ, S100G, AGO3, A0A5G2QG31, DNM3, ULK2, ACADL, PITPNM1, GRK7, SYNE3, FGD6, GNB3, IVNS1ABP, LRRIQ4, LOC100625127, KLHL12, TRIM58, A0A286ZQC2, CAP2, ASPSCR1, A0A287AF21, I3L661, SGK2, TIMCC,
TPRG1L, DCLK3, TRIML2, KLHL8, GBE1, CHKA, A0A5G2R376, MROH6, MOB3A, CSRP3, A0A5G2QZ41, A0A8W4FPG6, ALDH3B1, F1RXT0, CAPN13, RNF150, SPOPL, MYO5C, CLPB, A0A5G2QZD3, LOC100737304, KIF12, MAP4K4, NPM3, HLCS,
BLM, PPP4R1, ARRDC1, PRC1, PDIK1L, S1PR5, A0A287BAW7, AHNAK2, S100A9, TASP1, CACTIN, STK16, EIF2AK3, RBFOX3, ADARB2, A0A5G2R0J5, A0A287AXW5, CYP2G2, ARG2, A0A4X1UDW8, TYW3, DNAJC6, FDXACB1, DLGAP5, CCNP,
DMGDH, CA5A, GAK, MSRA, ANXA13, LOC100517101, TSEN2, ECPAS, LOC110258364, ACTL7A, A0A8W4F9H7, ZYX, CFL2, PARVG, GLCCI1, S1PR3, NLRP13, UCK2, A0A5G2QZ51, A0A286ZRK1, PRKAG1, LOC100517524, ARPC2, RMDN2, RGS11,
A0A8W4FPX7, CRKL, UBR3, HAUS8, CPOX, PRKAG3, PCF11, NPM2, CDK2AP1, DZIP1L, NUMB, RSU1, CHEK2, KLHL23, LOC641352, PLPBP, DNM2, GNB2, F1SPW0, ARHGAP1, WRN, PAK6, TUBA4A, PIK3C3, RGS9,
PER3, NEU3, MAPK14, AGA, A0A5G2QJQ4, ANXA5, PPCS, SORBS3, YTHDF1, POLG2, DUSP13B, PCP4, CCNE1, LIMS1, GSK3A, DDHD1, A0A4X1V5P2, APBA3, APBA1, ALDH3A2, MARCHF1, PDE6D, F1SUK9, VWA8, MOB3C,
HDC, A0A4X1W2Y5, MAP3K11, STMND1, TUBAL3, LRGUK, KIF9, NLRP6, GRAP, NOXO1, AASS, EXD2, A0A287BQC1, F1SV36, CA7, ISOC2, A0A287B4H3, CYB5R4, A0A287BRC5, FGF18, KIF27, OCM, A0A8W4FF37, FIGN, DENND11,
KIF2C, ACBD4, KBTBD12, ADCY10, MYL5, LOC100520618, A0A287BNV7, LOC100624586, A0A8W4FN58, FGF16, CARTPT, APBA2, SKIL, TRIM72, PLAAT5, FGGY, RFPL4B, FGF6, CDV3, A0A8W4FGN4, MAGI3, CDKN3, GNAQ, RSPRY1, ACTBL2,
LIX1L, BSPRY, C7H15orf40, FGF3, GALT, F1RJS7, FTMT, ARHGAP39, LIMS2, FGD3, TRIM44, RPIA, SNRPN, KIF2B, ARL5B, CST8, MOB4, CDC25A, CSNK1E, ACTE1, PFN1, DYNLT2B, NNAT, UBA5, GRK1,
PTPDC1, CSAD, SSH2, CYP2D6, LOC100737926, SKI, NLRP7, LOC100737881, MYH1, CHAT, GAMT, LOC100737927, A0A287AEF4, LOC106508184, SPHKAP, LOC110255904, UFC1, MT4, PPP1R1C, SEC14L2, CFL1, NME4, DYNLT1, DNAJB6, RECQL,
SMPD3, FIGNL2, A0A287AZQ6, ALDH3B2, FHOD1, KLHL18, UCK1, MAP3K9, HUNK, PI4KB, CCR1, FRZB, PRPS2, KIF17, KBTBD8, STMN3, PUM2, PRPS1, NTMT2, A0A5G2QHU7, A0A287BNT3, DDHD2, INPP5B, DDX17, MAPKAP1,
UBR2, MPV17L, CARD10, S1PR1, KLHL38, CYP2R1, KCTD5, MAP3K21, LOC100127131, SPOP, FGF5, P02554, MYH4, F1RJV0, CDC14B, CSRP1, TBC1D2B, GATD1, LOC100155138, ARHGEF17, DTYMK, DNAJC9, SMPD5, MYL10, DDI1,
UNC45A, LPAR2, A0A286ZXU0, LOC100158003, A0A8D1IP51, A0A287AHD6, EPPK1, CCNE2, LGSN, WEE1, ZNG1, NMRK2, A0A286ZPA7, NTMT1, CPS1, TUBA1B, FGF4, A0A286ZRG3, KLHL40, KIFC1, NUDCD3, CCNB3, KLC4, CHKB, F1SV37,
SULT6B1, ARL14, NLRP11, MTMR4, KIF20A, A0A8W4FFN5, PARVB, DHPS, DPH7, CTPS2, SH2D7, FGF2, LIX1, MC2R, MKNK2, EPS15, CYP2U1, CAPN15, A0A287B2C9, MAPK1, PDPR, AKAP4, CUL2, A0A5G2QLC1, CDK15,
ROCK1, LOC100515533, BRINP3, FUBP1, CDK16, ACTL8, ARHGAP9, KLC1, LOC100517830, TOB2, AGO2, GNAT2, DCTN2, ISOC1, GYS2, MYO1D, KLC3, F1SBY7, TUBE1, SULT4A1, KBTBD3, FGF11, CHAC1, SYAP1, PYM1,
MYO1F, KLHL29, PGP, RNF13, PARG, LOC100510930, MYO1B, LOC100621352, ACOT12, CAMKV, RMDN3, FRMPD2, GLMN, EIF1AY, ARAF, RTP4, CDK18, LOC100512544, A0A5G2QVZ7, KCTD2, MYL7, BORA, PUS3, CDK2AP2, ENTPD6,
CCNA1, APOD, PSMB6, NEDD9, PLK1, DUSP19, PXMP2, NEU2, A0A8W4FII9, FOXRED1, MAP4K2, S100A10, DYNLT2, RNF149, A0A287B9Z5, YWHAG, CYP2J34, LOC110259300, GNB1, DST, DYNLT5, TXNRD3, FGF14, A0A5G2QYW9, SRSF10,
LOC110261221, FERRY3, LOC100154127, CAPN12, KIF3A, UBE2L6, DCUN1D5, FGF22, DCP2, MAPK12, PHKG1, ARF2, MSRB3, ADAD1, LOC102159063, CASS4, LRRC75A, OAZ2, PACSIN2, MPV17L2, NEU1, DYNLT3, ARHGAP8, ITPKA, EIF1AX,
FGF19, FRAT2, RASD1, CTNND2, STMN4, AK7, CALML4, A0A4X1TUB7, F1STP5, GUK1, LOC100518097, UBR1, GPR6, KLC2, FGD5, WDTC1, NLRP8, RNF19A, HSH2D, WDR7, RNF19B, PTPN2, KIF1C, SPATA2L, MYG1,
ACAD10, PHKG2, GNB4, PP2D1, ATP5IF1, CYP2E1, KLHL6, UBE2D3, CAPN14, LOC110261667, FCHO1, PAIP2B, CSRP2, HASPIN, CASP9, CAMK2B, RANBP10, FSCN2, RUFY3, SPX, PPP6C, ZAR1, CAMK2D, IP6K2, A0A4X1U576,
TPD52L2, LOC106510645, TRIM31, DCUN1D4, A0A8W4FRB3, TEX26, I3L8Y1, MPV17, AGBL1, ZFAND2A, FGF13, CCR5, A0A8W4FDW1, MINK1, LOC102162930, FTHL17, ZFAND1, PSPH, TAOK2, MCF2L2, UXS1, I3LTW2, MDH2, A0A5G2QKY7, THNSL1,
DUSP5, CYP2F1, CAMK4, CEP192, CCNF, NEU4, LMNTD1, A0A287ARH9, PITPNB, A0A5G2RK49, TLN2, MTHFSD, UBA2, MROH9, A0A8W4FIH2, PPP4R2, ILK, ACSS2, MC1R, DNA2, WHAMM, HSPA13, APOBEC2, CMYA5, SEC14L4,
CMPK2, LOC110259833, DUSP4, DAPK3, GNAS, MYO1G, GPR12, A0A287BE02, PLAAT3, MYO1H, CYP2C33, RASSF3, S1PR2, BRINP2, CA13, LOC106504368, CCNI, HERC6, HSD3B1, ARHGAP28, TBCE, AVL9, LOC100737676, LPAR1, PIH1D2,
BSDC1, BTG4, TPD52L3, CYP2C297, CCIN, LOC110260465, CYP2C42, MID1, EEF1G, PKIB, PRAME, MYH7B, MT3, PFN2, FGF12, LY6G5B, CSDC2, HOOK3, FBP2, ARRDC2, NACAD, ARHGEF6, BTBD9, GTPBP3, NAGA,
REPS2, HDHD2, PCMT1, HOOK2, PHF24, KIAA1217, MAP4K1, NUDCD2, SSH3, STMN1, TK2, DACT2, NRIP3, FEZ2, CYP2C301, EVPL, CDC16, ANKIB1, BMP2K, CAT, NACA, S100A7, SYNJ2, CNR2, CAST,
HSPA1L, MYH11, CA2, ARF1, PALD1, CDH3, CYP2J33, A0A287AEC1, MYH7, KLHL35, TUBB6, PDCL2, MYL9, FGF23, REPS1, MYH8, LOC102166944, ISCA1, FANCD2OS, KIF22, LOC110258925, CMTR1, AKR7A2, DCTD, CDK17,
GNAL, GAB3, AGBL3, GPR119, RPS6KA2, EPG5, KIFC2, F1S6T5, CDCA4, GAS2L2, MYH13, C1H15orf62, UBASH3B, SNRK, RNF115, MYH2, A0A5G2RAY6, JMY, SGK1, CYP2W1, PRRC1, CAPN11, GNAO1, KIF2A, S100A8,
PABIR2, ACAD11, RPGR, PPP1R11, LGMN, ALKBH1, KLHL7, AGBL2, MAK, ASRGL1, PITPNM2, STYXL2, CCNJL, SRSF12, FCHO2, NOVA2, A0A287AYW1, SAE1, KIF19, DEF6, DCAF6, BNIPL, SENP6, AK3, MC3R,
PPP2R1B, A0A8D0YZP3, MC4R, RILP, MYLK3, KIF23, FGF7, ZCCHC13, P34934, ZC3H14, CAPN6, STK33, AKAP11, SCGB1A1, DCLK1, CILK1, GNAZ, MARCHF8, OSCP1, ARRDC4, CAPN10, NEDD8, MSRB2, A0A287A251, LOC100739741,
MC5R, FGF17, CCRL2, AZIN2, PARP4, DUSP2

Genes annotated directly: is active in, IBA | located in, IEA; ISS (22):
- ATG4D (autophagy related 4D cysteine peptidase)
- ATM (ATM serine/threonine kinase)
- BAALC (BAALC binder of MAP3K1 and KLF4)
- CAPN2 (calpain 2)
- DUSP29 (dual specificity phosphatase 29)
- GMPPB (GDP-mannose pyrophosphorylase B)
- GNA11 (G protein subunit alpha 11)
- GSTO1 (glutathione S-transferase omega 1)
- HSPA5 (heat shock protein family A (Hsp70) member 5)
- HSPB1 (heat shock protein family B (small) member 1)
- IMPA1 (inositol monophosphatase 1)
- JUP (junction plakoglobin)
- LAP3 (leucine aminopeptidase 3)
- MMUT (methylmalonyl-CoA mutase)
- NR0B1 (nuclear receptor subfamily 0 group B member 1)
- PIK3CG (phosphatidylinositol-4,5-bisphosphate 3-kinase catalytic subunit gamma)
- PRKAA1 (protein kinase AMP-activated catalytic subunit alpha 1)
- SRPK3 (SRSF protein kinase 3)
- STAT5A (signal transducer and activator of transcription 5A)
- TRIM10 (tripartite motif containing 10)
- TRIM50 (tripartite motif containing 50)
- WNK1 (WNK lysine deficient protein kinase 1)

Genes annotated directly: located in, IEA (2834):
ASAP2 DNAJC7 SHMT2 GPSM3 TEKTL1 GSR BUD23 KPNA3 RLBP1 APEX1 LOC100738050 A0A287B6C2 HSD17B1 SEPTIN4 A0A8W4FJN9 ERN1 TBC1D32 CFAP69 EIF3C ARHGAP35 HTR2B PLCB1 DGKE A0A8W4FIM5 CEP290
DNAAF5 OBSL1 SREBF2 EXOC5 PEBP1 INTS7 SAV1 GOT1L1 CDKN2D PIK3R1 MEAK7 KRT74 WWTR1 DNAH5 F1S4M2 ANXA6 ASAP1 ARHGAP32 PRTFDC1 SSB AMPH SPEF1 EMC9 STK38L PHF14
CFLAR VCPIP1 IPO9 RNF166 SEC22B RRAGB SPAG9 RNF187 A0A8W4FQP5 EIF1 TBC1D5 CITED1 DIS3L2 USP47 RAD23A ACO1 MFAP3L DOK2 CIAO2B PDLIM5 CRB2 CAMTA1 CPNE2 CKAP4 LOC100621260
IL12B POLB RD3 MRPS27 TNK1 TDRP BMAL1 GK PHKA2 PGR ELP5 EMILIN3 MPPE1 DNAI3 SMN1 SLC38A2 ACBD6 CHIA IPPK LZTS2 BBIP1 FERMT2 DGKD PPP4R4 KPNA5
CDKL1 DLG1 RBFOX2 METAP1 HDGFL2 LOC100621639 EGR1 FCRLB KRT40 EDN1 TLR4 RBM24 FKBP1B ATP2B2 DYNC1H1 MYADML2 PLD4 RTRAF MRI1 BTF3 ZFP36L2 HSD17B11 SBDS NIBAN2 RANGRF
FAM20A COPZ2 A0A287BJA2 WDR18 F1RQ31 OLIG2 CCS HGFAC POLDIP3 FBXO6 COMMD1 STRN4 A0A8W4FFV6 PPT1 BATF TCIM LOC106509183 MBD2 PTOV1 AOX4 FOXK1 MTRF1 ARHGAP17 PTTG1 ITPR2
PIP4K2B DTNBP1 JOSD1 SH3GL3 HMGN2 MBNL1 DACH1 GOPC A0A5G2QWK5 DAXX A0A5G2Q808 MSI2 EIF4A1 EDF1 NUDT16 NAGS TRPV3 JPT1 A0A287AMU3 ADM HIP1 BCL3 EXOSC9 NDC1 NDC80
RNF112 PSMF1 POR GOLGA4 IRF4 DDN CARMIL3 RWDD3 FMN2 HPS1 SMCR8 BFSP2 KPNA1 A0A287BKV8 ATXN3 FIZ1 CTNNA2 WNT11 FABP5 SMYD5 SRMS SLC2A12 A0A5G2QK72 CCNDBP1 TANGO2
MCTP2 HGS SARS1 NEBL ADCY2 ARC MAP3K5 PLCL1 TBPL2 ZC3H15 AFDN SH3GL2 STAM2 GDF3 MOV10 SPATS2 ACE2 PRKN SLC23A2 ARL1 PPFIA4 RUNX3 FAF2 CSTB XPO7
PDCD4 RAB2B DCP1A CPNE1 STAT4 EEA1 STAC3 CUL9 CHPT1 HAS1 ZNF687 SLFN14 CLIC5 NDOR1 MAD2L1BP TDRD5 CSK LOC100523123 LOC110255272 CALCOCO1 SAMD4A HGH1 RBM8A CCT3 ARL2BP
PA2G4 ANGEL2 TRNAU1AP GEMIN8 TONSL GOLGA3 STRIP2 MTHFD1 GIPC1 ELOB RASGRP4 PTPN23 STRADA CBL COMMD4 UBE2Q1 EPN3 BLOC1S3 ADRA2C RALGPS2 MAGI2 RPSA PIP5K1A KRT77 AXIN1
MTSS1 SH2B2 HCK CDKL3 BLOC1S4 ABHD13 PCM1 CLIC2 CYFIP1 LSM1 ZNF35 HNRNPAB HKDC1 BOLA2B ADAM8 WDR82 EIF3J SH2D1A PGAM1 LDHB BLVRA ITK WDR26 TAFA5 TTF2
RPL24 SH3PXD2B EEF2 PRPF19 FUS WWOX RNF11 MAST1 NCAPH ALOX5 RPL34 TWIST2 KHDC4 CASKIN1 RIDA PRKAR2B DAPP1 ZBED4 ATAT1 FAM111B ADCY4 PTEN PLCG1 HARS1 HERC1
RIOK1 ANKZF1 DMRT1 DHRS7B IL16 TTPA BTBD3 CMAH PIN1 CCT8L2 GK2 DNAJC5 COPS8 COPS3 IFT27 PABPC4 HCFC1 NR1D1 EXD1 METAP2 BPI A0A8W4FLL3 SGSM1 DPP3 ZNRF4
UNC13D APPL2 FBXW11 GJB3 A0A8W4FDY5 ZNF283 URGCP CNOT6 DDIT4 PFDN2 PIK3R4 CDCA7 HSCB FOXO6 NR4A2 LDB3 PLEKHG5 NEIL1 CBR3 ANKRA2 CRMP1 HNMT LPP PYCR3 HAPSTR1
A0A8D2BHE8 SACK1C GMFG RPE65 DDIT4L SRP14 RHBDF1 BMP10 SMYD4 SMAD9 HSPBAP1 POU5F1 GLI2 IREB2 RNF10 LGI1 LOC110260665 Q28986 KRT2 NEK3 ARF5 SPINK2 ALS2 MKS1 CUL4B
SIRAL1 PBXIP1 TP53BP1 PEG3 DNAI2 CNDP2 A0A8W4F6S9 COPS9 EXOSC3 USP3 EIF3D TP53RK KHSRP CFAP36 AFG2B S100A13 CELF2 PFKP PGM5 ANKS1B ID1 PIAS3 MEX3C A0A287BH52 HMBOX1
ALG13 PAIP1 AMDHD1 GALK2 GZF1 TM9SF2 STOM PPP1R13B RHOH MARCHF2 GEMIN7 CNTF BTBD2 KRT71 CREG2 CD247 CACNA1C SRPRB GOLT1A ATG9B MBNL3 RBFOX1 SACK1H A0A5G2QZJ6 NEUROD1
ATXN7L3B ARHGAP5 HNF4A DPF1 SLC2A3 WDR55 NEIL2 NCBP3 PNMA1 TP53BP2 STXBP4 FZD2 SYMPK DPYSL2 ABHD8 SUGT1 NTRK1 NFATC3 LSM4 HNRNPA1 PLEKHA7 IPO13 BRCA1 UFSP2 DYNC2LI1
TRDMT1 AXIN2 SRA1 RBM25 APC2 SVEP1 SLC17A3 GCA TWF2 ACOT7 MYCBPAP CFAP221 AIRE BRAT1 DAPK1 ANKS1A XPO6 KLK8 LRRC14 HARS2 RBM47 F1SL35 A0A8W4FLR5 KAT5 METTL1
SAMD7 RAB27A PRKD2 PSMB8 UTP15 PHKA1 RPL36 TBX20 RABGAP1 SETD3 REL TICAM2 MORC2 CHERP F1RYG7 BAIAP3 PDGFRB PSMA8 PDLIM4 PC SKIC2 SNX11 PLEKHM3 TSC22D4 ALOX15
MIMS1 UNC5CL RALGPS1 PLIN5 SCNN1A TSSK2 LOC100523670 ATP8B4 RERG GABBR2 HES1 AQP2 LOC396867 LRRC41 FABP7 NUDT21 TRIB1 DHX29 MCM3 FEM1B LLGL1 PRKAR1B TET3 PHAX PLXDC1
KLHDC8B RBM19 ARID3C GCN1 GDPD1 MICAL2 PAPSS1 NR1D2 COPA AIMP1 TMED10 SCART1 DBF4B RAB8A XRCC3 LOC106504154 LOC100621351 IFT81 GINS4 GLI3 HAGH FDPS NSF SWAP70 SNX30
GBP5 DAB2IP MAPKAPK5 SHC1 PPP2R5A EIF3H PERP SPOUT1 ABLIM2 BHLHE40 GRHPR NBEA VTI1A AHNAK KRT26 OTULINL ARCN1 SMAD2 ILRUN FYB1 FBXO2 KRT24 KRT82 KLHL22 IL13
ASZ1 JMJD8 KCNS2 ATP8B2 PDCD6 SNAP29 TGS1 DNAAF4 MBD3 CARMIL2 TBX4 FKBP15 MMGT1 STIL OTUD4 PMVK ZNF274 SAP25 FER1L6 P2RX6 IL10RA PHF23 RPL8 WRNIP1 RER1
ICA1 EPB41L5 DNAAF8 ANKRD13B DFFB HSPD1 MYO9B SMPX IPO8 ZNF703 CDKL4 ZNF706 TINCR PSMC6 TEAD4 I3L7N1 HACE1 NLRC5 DEDD TDRD7 AMOTL2 RASAL3 MCRIP1 ARHGAP44 NANOS3
SASS6 OSTF1 RAB38 DMD PTPN7 XRRA1 WAPL TPBG YAE1 BTBD1 TBC1D9B LOC110258060 PLA2G4A GFM1 CASK FNDC3B CACNA1A NCF2 TEKT2 GRB10 TXLNB CYB5A ANKRD17 TMEM250 RPL28
DUSP22 SRP19 WDFY3 PDCD10 AKR1B1 NCS1 UPP2 DNAJC21 C7H6orf89 CNTRL TMIGD1 CISD3 SLC25A17 XPC MRPL33 GBF1 TDRD3 SIX5 PPP1R16A CD34 FZD3 ITGB1 FRMD4A TDP2 FAM193A
RIN2 EIF3L SNX7 STX3 CIDEA DLC1 USP48 SASH1 KCNAB1 EIF2B5 BRSK2 AIPL1 LOC100627175 EMD SNTB2 DDX39B NIT1 NR3C2 DCAKD ELAVL1 TEX14 DNAJC5B XPOT LPO HSF2
MACIR JADE1 ELMO2 SHANK1 DTNB DHX9 SETD1B PABPC5 LRRC7 DAAM1 UBE2O CCN4 TDRD6 TMEM50A HARBI1 STRN3 RPS8 LRPPRC GDI1 DUSP12 ATXN7 SGTA LOC100519871 TSC2 MVB12B
PRDM16 USP15 KRT5 CCDC141 SRP54 CTSC FBXW7 SFT2D2 NFATC2 MLXIPL CFAP410 HDAC2 CREBBP FOXO4 SKP2 FHL1 EIF6 YBX1 EZR CFAP95 IL4I1 GCC1 FLAD1 SNX17 A0A5G2QNQ2
CERK TBCK TKTL2 LOC100515166 S100A4 MARS1 PRTN3 PIP5KL1 RBM3 RELA XDH TMEM127 SETX ARMC8 SLF1 CXXC5 CAB39 MCRIP2 TARS2 SESN2 IRAG1 EIF4E PALS1 PTPRM LAGE3
NEFL CYTH3 LIN7C MAF TLX2 NUFIP2 HINT3 HOATZ NEURL1B HNRNPL NFATC4 MIF4GD NUCB1 PFDN4 ATG10 CBLL1 PPP1CC TPPP RAVER2 HSP90AB1 HEBP1 TMBIM6 LORICRIN PLSCR1 A0A286ZVF0
PLA2G4D PSMC4 SPP1 PML TERT FSHB PLCL2 GSTZ1 ACTR1B GABBR1 LSM12 PLA2G12A TAF10 FKBP4 PROX1 A0A287B9U4 LANCL2 A0A8W4FP41 HEY2 KLHL25 DRAM2 STON2 A0A5G2R7F0 TSC1 CFTR
DBNL PSAPL1 EIF5 ETFBKMT ARL3 ABCA7 INSM2 CD2AP STPG1 PPP2R3C ACAP3 ZFHX3 CLN3 DNAJC3 A0A8W4FB47 EXOSC2 GPN3 SPRY1 DROSHA PTPN14 ARHGDIG RFXANK ARHGAP26 SRF CARS2
PPP1R18 MCTS1 P35479 ALDH8A1 WNT16 MAPKBP1 SRP9 USP40 AP3B1 SNN NR1H3 RBP2 CPSF7 IQSEC2 EPHB1 MYLIP RO60 SMO LRRC23 ATP1B2 GCC2 LOC396866 PMFBP1 FAM47E EIF2B2
SERPINB13 HBS1L ANKFY1 MCCC1 SNX1 KRT25 USP4 PYROXD1 NUDT12 OXT RPL7 TAF7 BTBD6 PPFIA1 POLR3F SLC67A1 SCAI SPRP PTGES3 CNEP1R1 MTF1 FGFR2 MECP2 AKAP7 USP32
PRMT2 PNPLA2 KRT72 VTI1B DNAI1 MAPK10 EXOSC10 ZBTB49 STK39 PPP5C DEPDC5 ZFPM2 TAF15 TIPIN CTDNEP1 NET1 BKGD ZNF397 GGPS1 SCYL3 TMEM196 GPBAR1 TENT2 TBC1D15 PELP1
TUB EIF3G TENT4B ATF2 TLR9 HSPA12A I3LFU3 PLA2G6 SFT2D1 ADCY3 DERA A0A4X1TRA8 ZNF593 TAX1BP3 SMNDC1 ZUP1 RGS7BP TNFSF13 A0A287BEL9 EYA2 FBXO4 MTA1 SPART LZTS3 PDLIM7
RNF111 NCF4 FLT4 AKAP9 CFAP276 A0A5G2QZE0 ZNF346 DLX3 SOX7 TUG1 CLIC6 RFWD3 PRKCG ARHGAP33 SESN3 SEC31A NEFH RAB4A SPR NUP62 RDH8 LSM2 PPP1R9B IPO11 FZD10
KRT79 RITA1 MRPL21 SLIT2 LRBA DDX20 AKTIP MLLT11 YTHDC2 KRT36 CPSF6 SIN3B FBXL21 KRT19 BCL2L11 CNOT2 SP7 DPYSL5 MTR PPFIA2 CDYL OBSCN MEX3B MKLN1 ARHGEF4
PPP1R14A PSME3 CSTA LOC106510200 EEF1A1 DSC3 ZNF322 STX4 FES JAK1 SNF8 TTC29 VPS36 RAB11FIP5 TRNT1 ARMC5 GPD1 TIA1 CCT4 LDHA PSMB11 DDX59 APC FAM111A POLR1C
ACP6 NMT1 DIS3L THUMPD3 EIF4E2 XRCC5 PHB1 LMTK1 HMMR SPATA4 RPL37A RABGEF1 NR5A2 TEP1 PRKCI A0A287BA99 GINS1 LOC110261637 HSPA4 A0A287ALF1 VASP TOM1L1 RBM42 PLIN4 GSDMA
CPQ FAM81A SHFL PTPN9 GSN TNIP1 TBC1D17 NOX3 STAU1 BARD1 A0A5G2RCU2 BMX CNOT11 NCL LARS1 SYNPO GSX2 INA SMAD7 RC3H1 ZNF471 GMNN PFKL KRT4 NUDCD1
USP44 BABAM1 CHP1 HELZ SGK3 HELB A0A8W4FAB6 GNB1L LOC110255205 RAB3GAP1 TFEB ANAPC10 DGKQ GJB1 A0A8W4FFS7 F1RPY4 SLC2A2 CARMIL1 LOC100622246 SPTB CHP2 ECSIT C5H12orf57 CCT6A EPPIN
SPINT1 CTTN STX11 KRT34 MKRN2 EXOSC8 C1D ACSL4 DNAJB13 PTGR2 VPS35 MTF2 NXNL1 EIF3K KIF13B SIK2 PMCH SMG6 LXN APAF1 WNT2 EXOSC6 CAPZA3 JRK MYO15B
TCF12 FMN1 MRTFA E2F5 PECR ABLIM3 TOR1B RYK XBP1 AARS2 MEX3D MUC1 BPIFB3 TOR3A PDCD2L ZFP36 AFAP1L1 PKN1 VTA1 PAK3 HSF1 IL17RB PGK2 AP4S1 PRPH
PRKCA KCNIP4 SSTR2 KRT75 SPAG17 DHRS7C TMEM131L ENO1 PHACTR4 ZNF268 DCDC2 CPEB1 GSTM3 CDH1 GTPBP1 URI1 GRB7 ACY1 ZC4H2 SCGN FAIM CNOT4 STRIP1 MLST8 TMED5
INPPL1 FAM193B NAA11 GSDMB CD2BP2 PINK1 LMTK3 SCARB1 SYNC CD248 ARNT THTPA RAB23 SMG1 RBM46 DAZL SESN1 NAA30 PTGES2 PEF1 PLEKHA8 NFKB1 RDH10 PPM1E HEPACAM
TLR7 HID1 TUBGCP3 EPB41L4B ABCA12 ZNF574 KDSR FMR1 ARHGEF9 STRA8 RUFY1 MTO1 CAMLG PANX2 PEX19 TTC4 MBLAC1 PPM1H HAX1 PUS1 DNAJC17 ADRA2A NCOA2 HIKESHI TTC12
PMM2 CASKIN2 PDPK1 EDARADD A0A5G2QVN8 ADPRS MAP2 PIP5K1C A0A287AHT6 NSUN6 CNKSR2 ABLIM1 UXT BNIP2 TRADD TMC8 CNOT10 SMARCC1 HYAL2 CUEDC2 PICK1 PANK3 INPP5K ZNF383 SACK1G
ADRA1A POU4F3 MYO9A ADCY1 INTS4 SH3BP1 TSC22D1 STARD7 GRAMD2A ID4 TXK SRI HMGCS1 TULP3 FAM20B FBXW5 APPL1 LMTK2 RPS6KC1 NNMT ECH1 XPNPEP1 LOC100524022 EPN1 VGLL2
SPATA13 TMED9 MMP28 ESD SERPINB5 LAMTOR5 SDE2 AATF INAVA PRDM11 DHX35 TOE1 DIS3 BTBD10 NPL KCNG3 GLIS2 LOC100737483 EIF4G3 EIF4G1 RAN PLA2G4F GLB1 LOC100154405 MGRN1
TEKT3 ZKSCAN8 RARG TXNDC8 CDK5RAP2 LBH EEFSEC NAA35 NCOA3 PTGES3L NDFIP1 URM1 DPYSL3 STRADB ALDH18A1 HNRNPD DSG3 ATN1 MTAP ZFYVE16 LOC102161719 NISCH IQSEC3 TCL1A E2F4
SNX16 CDR2 A0A8W4FBC1 TAGLN SELENOW NUBP1 LOC110261288 PPP1R15A DLL4 EYA3 VHL I3LV77 ID3 ALOX12B CLOCK SMIM45 SCRIB IQGAP3 UBAC1 CISD2 LOC100627632 TPRKB RAD23B EWSR1 GOT1
TOMM34 CAMKMT YOD1 PPY SLCO2A1 KIN RNF2 IMPDH2 TERF2IP AGL DIP2B CHD3 IDE RUSC2 LOC102164968 TYRP1 CTU2 IRF6 RASGRP3 A0A287A9I2 LOC106504268 MEX3A SRBD1 LEF1 GK5
SHPK PMP2 VPS37B SSUH2 DRC7 GAS6 ERCC6L2 DTX3 ALDH1L2 MYOD1 LOC110256483 A0A8W4FI49 WNT1 GPR37 CALCOCO2 HSPH1 NOX1 CD96 LOC100627241 LOC100621844 COPG1 LOC100737265 COPS2 PHPT1 RABGAP1L
GKN1 AARSD1 CCT8 PSTPIP1 BIN1 VIRMA SPIN4 NF2 HDGFL3 SLC4A1 SH2B1 A0A5G2REG7 DNPH1 TULP2 PRDM1 PHLDA1 UBIAD1 LOC100739087 USP50 RFTN1 KPNA7 VCPKMT MIOX MAST2 CRACR2A
PARS2 NLRC3 FTO GOSR2 CDC37L1 PLCD4 CORO1A RGS18 GBP1 LOC100625149 STK40 FARSB CCT6 F1RTW1 LTA4H I3LAM0 STRBP DGKI TSLIG3B AHCTF1 P80736 PPP4R3A SERPINB10 OSBPL2 GFAP
METTL21A ARHGDIA GPLD1 HMCN1 GDAP1 CCN3 SNX6 UBE2K CRADD TRAF3 LOC100524144 MPI XRN1 EEF1AKMT3 C15orf39 AQP11 VPS29 A0A8W4FJB2 HPGDS CUL7 A0A8W4FBG9 MALT1 AIP IQSEC1 ZBTB42
KRT17 ZNF546 MID1IP1 OTUD3 HMGB3 GUCY1A2 SBK1 BAX DNAJB8 ZFYVE27 LOC102165484 CNOT7 SLC46A1 ABCE1 TLR3 ELP2 YKT6 DIXDC1 F1RMQ6 FKBP5 CTNNBIP1 CD1D ZWINT NEK7 HEXD
ACVR2A I3LUB6 HADH LRSAM1 TXNDC17 PPP4R3B TDRD1 PFDN5 ATP5MC2 LYST PTGIS TEKT4 DUS1L USP7 TBC1D4 LYPLA1 LAMTOR3 NES ALDH1L1 LOC100524609 TRMT44 F13A1 PARP12 CDC37 PLCG2
GORAB KRT32 TFIP11 GPT2 ARHGEF3 STPG4 MAGEB3 RPL37 DYNLRB1 HCLS1 MEIOB AGGF1 SETD1A RIN3 PSEN1 LOC100513450 MTIF3 RAP1GAP2 CTTNBP2NL RAB10 DTX2 GIGYF2 A0A287AAN1 TIAL1 A0A287A3P4
PDGFRA XRCC6 MCF2 ERMN BHLHE41 ALKBH6 FCRLA KLK6 A0A5G2RGE3 GID8 ETS1 RYR1 CACNB3 PAN2 PLK4 CYP26B1 RPL23A CHEK1 DNAJB2 CASP2 NAA50 KCNAB3 KRAS S100A16 LSM5
